Organism: Homo sapiens
Source: GenCC gene-disease validity submissions

Genes (7):
- SCN1A (sodium voltage-gated channel alpha subunit 1): supportive (autosomal dominant, Orphanet) PMID:17347258 PMID:19782004
- CACNA1A (calcium voltage-gated channel subunit alpha1 A): supportive (autosomal dominant, Orphanet) PMID:31468518
- CUX2 (cut like homeobox 2): supportive (autosomal dominant, Orphanet) PMID:29630738
- GABRB3 (gamma-aminobutyric acid type A receptor subunit beta3): supportive (autosomal dominant, Orphanet) PMID:23934111 PMID:27476654
- CHD2 (chromodomain helicase DNA binding protein 2): supportive (autosomal dominant, Orphanet) PMID:23708187
- MAPK10 (mitogen-activated protein kinase 10): limited (autosomal dominant, G2P)
- DNM1 (dynamin 1): supportive (autosomal dominant, Orphanet) PMID:25262651 PMID:25533962

Disease: Lennox-Gastaut syndrome
Identifier: MONDO:0016532
